Cell type: Cancer stem cell, Liver, Cholangiolocellular Carcinoma
Species: Homo sapiens
Database: CellMarker 2.0
Papers: High expression of cancer stem cell markers in cholangiolocellular carcinoma. Surgery today 2012 (PMID 23192764)
Tissue: Liver
Condition: Cholangiolocellular Carcinoma

Marker genes (3):
- CD44 (CD44 molecule (IN blood group)): experiment (PMID 23192764)
- EPCAM (epithelial cell adhesion molecule): experiment (PMID 23192764)
- PROM1 (prominin 1): reported as CD133; experiment (PMID 23192764)
